# urogenital mesentery

Organism: Mus musculus
Source: Alliance of Genome Resources curated wild-type expression
Aspect: anatomical structure

Genes expressed here (120):
- Col5a2 (collagen, type V, alpha 2): (TS20, RNA in situ)
- Poldip2 (polymerase (DNA-directed), delta interacting protein 2): (TS20, RNA in situ)
- C1qtnf2 (C1q and tumor necrosis factor related protein 2): (TS20, RNA in situ)
- Col4a2 (collagen, type IV, alpha 2): (TS20, RNA in situ)
- Lama4 (laminin, alpha 4): (TS20, RNA in situ)
- Arl1 (ADP-ribosylation factor-like 1): (TS20, RNA in situ)
- Nherf1 (NHERF family PDZ scaffold protein 1): (TS23, RNA in situ) PMID:21267068
- Mgp (matrix Gla protein): (TS20, RNA in situ)
- Tgfb2 (transforming growth factor, beta 2): (TS20, RNA in situ)
- Cthrc1 (collagen triple helix repeat containing 1): (TS20, RNA in situ)
- Dnm3os (dynamin 3, opposite strand): (TS21, RNA in situ)
- Crtap (cartilage associated protein): (TS20, RNA in situ)
- Pcsk9 (proprotein convertase subtilisin/kexin type 9): (TS20, RNA in situ)
- Cpb2 (carboxypeptidase B2): (TS20, RNA in situ)
- Vcan (versican): (TS20, RNA in situ)
- Ncbp2 (nuclear cap binding protein subunit 2): (TS20, RNA in situ)
- Rps9 (ribosomal protein S9): (TS20, RNA in situ)
- Ptprz1 (protein tyrosine phosphatase receptor type Z, polypeptide 1): (TS20, RNA in situ)
- Gtf2f2 (general transcription factor IIF, polypeptide 2): (TS20, RNA in situ)
- Fktn (fukutin): (TS20, RNA in situ)
- 5830407P18Rik (RIKEN cDNA 5830407P18 gene): (TS20, RNA in situ)
- Dzip1 (DAZ interacting protein 1): (TS20, RNA in situ)
- Egfl6 (EGF-like-domain, multiple 6): (TS21, RNA in situ)
- Carhsp1 (calcium regulated heat stable protein 1): (TS20, RNA in situ)
- Nuf2 (NUF2, NDC80 kinetochore complex component): (TS20, RNA in situ)
- Krt19 (keratin 19): (TS23, RNA in situ) PMID:21267068
- Tmem100 (transmembrane protein 100): (TS21, RNA in situ)
- Mtch2 (mitochondrial carrier 2): (TS20, RNA in situ)
- Col16a1 (collagen, type XVI, alpha 1): (TS20, RNA in situ)
- Dcn (decorin): (TS20, RNA in situ)
- Gpr183 (G protein-coupled receptor 183): (TS21, RNA in situ)
- Greb1 (gene regulated by estrogen in breast cancer protein): (TS20, RNA in situ)
- Col3a1 (collagen, type III, alpha 1): (TS21, RNA in situ)
- Adam19 (ADAM metallopeptidase domain 19): (TS20, RNA in situ)
- Ltbp1 (latent transforming growth factor beta binding protein 1): (TS20, RNA in situ); (TS21, RNA in situ)
- Cd34 (CD34 antigen): (TS20, RNA in situ); (TS21, RNA in situ)
- Lims1 (LIM and senescent cell antigen-like domains 1): (TS20, RNA in situ)
- Pcdh19 (protocadherin 19): (TS20, RNA in situ)
- Ltbp3 (latent transforming growth factor beta binding protein 3): (TS20, RNA in situ)
- Psmc2 (proteasome (prosome, macropain) 26S subunit, ATPase 2): (TS20, RNA in situ)
- Cxxc4 (CXXC finger 4): (TS21, RNA in situ)
- Sparc (secreted acidic cysteine rich glycoprotein): (TS20, RNA in situ); (TS21, RNA in situ)
- 4933409K07Rik (RIKEN cDNA 4933409K07 gene): (TS21, RNA in situ)
- Mfap5 (microfibrillar associated protein 5): (TS20, RNA in situ)
- P4ha1 (procollagen-proline, 2-oxoglutarate 4-dioxygenase (proline 4-hydroxylase), alpha 1 polypeptide): (TS20, RNA in situ)
- Lgi3 (leucine-rich repeat LGI family, member 3): (TS23, RNA in situ) PMID:21267068
- Acss1 (acyl-CoA synthetase short-chain family member 1): (TS20, RNA in situ)
- Fbn2 (fibrillin 2): (TS20, RNA in situ)
- Ptp4a2 (protein tyrosine phosphatase 4a2): (TS20, RNA in situ)
- Hoxa10 (homeobox A10): (TS20, RNA in situ)
- Riok2 (RIO kinase 2): (TS20, RNA in situ)
- Prc1 (protein regulator of cytokinesis 1): (TS20, RNA in situ)
- Snrnp70 (small nuclear ribonucleoprotein 70 (U1)): (TS20, RNA in situ)
- Ms4a6b (membrane-spanning 4-domains, subfamily A, member 6B): (TS21, RNA in situ)
- Islr2 (immunoglobulin superfamily containing leucine-rich repeat 2): (TS21, RNA in situ)
- Ywhab (tyrosine 3-monooxygenase/tryptophan 5-monooxygenase activation protein, beta polypeptide): (TS20, RNA in situ)
- Cxadr (coxsackie virus and adenovirus receptor): (TS23, RNA in situ) PMID:21267068
- Igf1 (insulin-like growth factor 1): (TS21, RNA in situ)
- Ddx47 (DEAD box helicase 47): (TS20, RNA in situ)
- Matn1 (matrilin 1, cartilage matrix protein): (TS20, RNA in situ)
- Col9a1 (collagen, type IX, alpha 1): (TS20, RNA in situ); (TS21, RNA in situ)
- Fyttd1 (forty-two-three domain containing 1): (TS20, RNA in situ)
- Ccdc182 (coiled-coil domain containing 182): (TS20, RNA in situ); (TS21, RNA in situ)
- Muc16 (mucin 16): (TS23, RNA in situ) PMID:21267068
- Elavl1 (ELAV like RNA binding protein 1): (TS20, RNA in situ)
- Plscr2 (phospholipid scramblase 2): (TS23, RNA in situ) PMID:21267068
- Limd2 (LIM domain containing 2): (TS20, RNA in situ)
- Pcyox1 (prenylcysteine oxidase 1): (TS20, RNA in situ)
- Gas6 (growth arrest specific 6): (TS20, RNA in situ)
- Loxl1 (lysyl oxidase-like 1): (TS20, RNA in situ)
- Col4a5 (collagen, type IV, alpha 5): (TS20, RNA in situ)
- Adam24 (ADAM metallopeptidase domain 24): (TS20, RNA in situ)
- Mfap1b (microfibrillar-associated protein 1B): (TS20, RNA in situ)
- Srrd (SRR1 domain containing): (TS20, RNA in situ)
- Tgm5 (transglutaminase 5): (TS21, RNA in situ)
- Gata2 (GATA binding protein 2): (TS20, knock-in reporter) PMID:15542836
- 6720475J19Rik (RIKEN cDNA 6720475J19 gene): (TS23, RNA in situ) PMID:21267068
- Aspn (asporin): (TS20, RNA in situ)
- Gria4 (glutamate receptor, ionotropic, AMPA4 (alpha 4)): (TS21, RNA in situ)
- Csrp1 (cysteine and glycine-rich protein 1): (TS21, RNA in situ)
- Sh3bgrl (SH3-binding domain glutamic acid-rich protein like): (TS20, RNA in situ)
- Acox3 (acyl-Coenzyme A oxidase 3, pristanoyl): (TS20, RNA in situ)
- Xist (inactive X specific transcripts): (TS20, RNA in situ)
- B230117O15Rik (RIKEN cDNA B230117O15 gene): (TS20, RNA in situ)
- Slc3a1 (solute carrier family 3, member 1): (TS21, RNA in situ)
- Gpc3 (glypican 3): (TS20, RNA in situ)
- Nusap1 (nucleolar and spindle associated protein 1): (TS20, RNA in situ)
- Timp2 (tissue inhibitor of metalloproteinase 2): (TS20, RNA in situ)
- Mfap2 (microfibrillar-associated protein 2): (TS20, RNA in situ)
- Ptn (pleiotrophin): (TS20, RNA in situ)
- Mynn (myoneurin): (TS20, RNA in situ)
- Mfap4 (microfibrillar-associated protein 4): (TS21, RNA in situ); (TS20, RNA in situ)
- Dtna (dystrobrevin alpha): (TS20, immunohistochemistry) PMID:15261837
- Fbln2 (fibulin 2): (TS23, RNA in situ) PMID:21267068
- Rhoa (ras homolog family member A): (TS20, RNA in situ)
- Gopc (golgi associated PDZ and coiled-coil motif containing): (TS20, RNA in situ)
- Lhx1os (LIM homeobox 1, opposite strand): (TS20, RNA in situ)
- Col6a3 (collagen, type VI, alpha 3): (TS20, RNA in situ)
- Col8a2 (collagen, type VIII, alpha 2): (TS21, RNA in situ)
- Gulp1 (GULP, engulfment adaptor PTB domain containing 1): (TS21, RNA in situ)
- Arl2bp (ADP-ribosylation factor-like 2 binding protein): (TS20, RNA in situ)
- Nipsnap3b (nipsnap homolog 3B): (TS20, RNA in situ)
- Kpna2 (karyopherin subunit alpha 2): (TS20, RNA in situ)
- Tgfbi (transforming growth factor, beta induced): (TS20, RNA in situ)
- Gpd1 (glycerol-3-phosphate dehydrogenase 1 (soluble)): (TS21, RNA in situ)
- Isl1 (ISL1 transcription factor, LIM/homeodomain): (TS20, RNA in situ)
- Prickle2 (prickle planar cell polarity protein 2): (TS21, RNA in situ)
- C1qa (complement component 1, q subcomponent, alpha polypeptide): (TS20, RNA in situ)
- Fbp1 (fructose bisphosphatase 1): (TS21, RNA in situ)
- Rbms2 (RNA binding motif, single stranded interacting protein 2): (TS20, RNA in situ)
- Meg3 (maternally expressed 3): (TS20, RNA in situ)
- Pcnt (pericentrin (kendrin)): (TS20, RNA in situ)
- Rad23b (RAD23 homolog B, nucleotide excision repair protein): (TS20, RNA in situ)
- Zfp623 (zinc finger protein 623): (TS20, RNA in situ)
- Gtf2f1 (general transcription factor IIF, polypeptide 1): (TS20, RNA in situ)
- Sgcb (sarcoglycan, beta (dystrophin-associated glycoprotein)): (TS20, RNA in situ)
- Trpc2 (transient receptor potential cation channel, subfamily C, member 2): (TS20, RNA in situ)
- Bgn (biglycan): (TS20, RNA in situ)
- Col6a1 (collagen, type VI, alpha 1): (TS20, RNA in situ)
- Mfap3 (microfibrillar-associated protein 3): (TS20, RNA in situ)

Identifier: EMAPA:17368
Parent terms: part of urinary system mesentery
